Organism: Mus musculus
Source: Gene Ontology annotations
Aspect: biological process
Evidence codes: IBA biological aspect of ancestor; IEA electronic annotation; IGI genetic interaction; IMP mutant phenotype; ISO sequence orthology

Genes annotated directly (8):
- Tas1r1 (taste receptor, type 1, member 1): involved in, IEA
- Reep2 (receptor accessory protein 2): acts upstream of or within, IGI with Tas1r2 PMID:20943918; IGI with Tas1r3 PMID:20943918
- Itpr3 (inositol 1,4,5-triphosphate receptor 3): acts upstream of or within, IMP PMID:17925404
- Gnat3 (G protein subunit alpha transducin 3): acts upstream of or within, IMP PMID:15342734 | involved in, IBA
- Calhm1 (calcium homeostasis modulator 1): involved in, IMP PMID:23467090
- Tas1r2 (taste receptor, type 1, member 2): acts upstream of or within, IGI with Reep2 PMID:20943918 | involved in, IBA; IEA; ISO
- Tas1r3 (taste receptor, type 1, member 3): acts upstream of or within, IGI with Reep2 PMID:20943918 | involved in, IBA; ISO; IEA
- Rgs21 (regulator of G-protein signalling 21): involved in, IMP PMID:29701767

GO term: sensory perception of sweet taste
The series of events required to receive a sweet taste stimulus, convert it to a molecular signal, and recognize and characterize the signal. This is a neurological process.
Identifier: GO:0050916
Synonyms: sweet taste perception
Parent terms: is a sensory perception of taste
Child terms with annotated genes: detection of chemical stimulus involved in sensory perception of sweet taste (2)
